Organism: Danio rerio
Source: FishEnrichr library GO Biological Process 2018
Set type: genes annotated to a Gene Ontology biological process

Genes (16):
- ifnphi1 (interferon phi 1)
- cd79b (CD79b molecule, immunoglobulin-associated beta)
- malt1 (MALT paracaspase 1)
- ifnphi4 (interferon phi 4)
- rag2 (recombination activating gene 2)
- malt3 (MALT paracaspase 3)
- si:ch211-214p13
- ikzf1 (IKAROS family zinc finger 1 (Ikaros))
- lef1 (lymphoid enhancer binding factor 1)
- prkcbb (protein kinase C, beta b)
- gpr183b (G protein-coupled receptor 183b)
- prkdc (protein kinase, DNA-activated, catalytic subunit)
- il4 (interleukin 4)
- cd79a (CD79a molecule, immunoglobulin-associated alpha)
- rag1 (recombination activating 1)
- gpr183a (G protein-coupled receptor 183a)

Set: B cell activation (GO:0042113)
